Organism: Homo sapiens
Source: Enrichr library Jensen TISSUES (part 3 of 4)
Set type: genes or proteins expressed in a tissue or cell type
Resource: http://tissues.jensenlab.org/

Genes, continued:
SRARP, UGGT1, LINC02914, ZNF184, TAF1A, ABCA10, POLR3E, ZNFX1, CCDC150, PLCH2, RGL1, CYGB, KCNJ6, TTK, KIF26B, VWA5B1, PRDX4, HS2ST1, ANKRD24, OCRL, HIGD2B, ENAH, SH3BP2, DHRS9, NAB2,
UBE2D4, C10orf71, C11orf86, FAM186B, FCSK, SYTL2, CCDC25, TBC1D3, STX3, EHBP1, NXPE4, ARL3, C1orf116, RPL10L, ZNF567, ORM1, RNASE10, CLEC7A, EAPP, ISG20L2, DIP2B, FRAT1, ZNF276, RIN1, VWA2,
HUNK, CEP55, C1orf220, RNF17, BCAP29, YS003, ZNF213, TSPEAR, C17orf100, NFIB, LIPG, UNC5B, PSD2, TUSC3, TXN2, GLDN, LGR5, MUTYH, LRPPRC, ALKBH1, GTF3C2, EIF4EBP2, IDH3B, PRDX5, ID4,
ZNF80, SMC1A, PNPT1, MIS18BP1, GNPDA1, DDX41, STRBP, FGFRL1, GCN1, DPP4, VPS35, ASIC4, RNASEK-C17orf49, SRFBP1, SNAPIN, LRRC14B, RELCH, TM4SF5, TMEM59L, ELF1, PMAIP1, TKT, TMX4, PTCH2, ID3,
DKK3, PLA2G12B, TRIM71, NRN1L, VPS41, E7EPV4, EPCIP, OGDHL, MPST, RCN3, PIERCE1, SCARF1, WDR93, DAO, TGOLN2, LSM6, TAS1R1, CFAP97D1, CRELD2, YWHAZ, PPP4R4, NBR1, TMEM63C, ARMH4, PRPF8,
HOXA9, HDX, CTSD, SH2B2, CNTNAP3, ACSM5, RPL13A, SORL1, DLST, PLA2G12A, TPH1, PTTG1, ABTB1, NAT2, GET3, FHOD1, NTRK2, LRATD2, MSL1, KDM7A, SYNGR4, NRIP3, SOWAHA, AHCY, CCDC47,
COMMD1, GPR173, MEA1, BAIAP2, PBXIP1, ZCCHC2, ARHGAP23, PDHB, GOLIM4, CRMP1, EML4, CPT1C, RAB3GAP1, RGCC, UQCRFS1, ZNF660, NOTCH2, CMTM6, TIMM29, FAAH2, ITGA11, STT3A, EFNA1, LYPD1, GJB6,
PPFIBP1, C2CD3, ZNF37A, ABITRAM, SLC3A2, ZNF875, HAUS5, ROGDI, CLCA2, FEM1B, PTPN9, KIF4B, SMARCD3, HSPBP1, ABHD15, PRMT8, SDHAF4, GSTK1, ETV3, SLC25A10, ATG2B, C5orf46, SLC2A1, STOML1, EIF3D,
TRAPPC4, PCDHB8, NOPCHAP1, ACOX2, PXT1, HDGFL2, RALGAPA1, GOLGA8Q, IRS2, PEBP1, IHH, SCLT1, USP25, DTHD1, CD274, SAR1B, SOWAHB, EVI5L, NQO1, ALDH5A1, FAM187B, QNG1, RMDN3, LTB4R2, RAB9A,
NCAPG2, C6orf136, PHF2, TBC1D3F, WDR86, RETREG3, CUL7, LHX1, ACHE, CFAP276, TBX18, CORO2A, ENDOG, ZNF683, TBC1D22B, KIF5A, FXYD5, PEX3, SNED1, LAMP2, H2AC7, VPS37D, MRPS11, AFF2, ZNF773,
EIF4H, H4C7, CACNA1D, SYNE2, GSTA3, ACTL8, FAM241B, HEBP1, NUP35, IZUMO3, MAP1LC3A, ALKBH3, C1orf185, MKRN2, FLAD1, PPM1K, DECR1, MMP24, PSTPIP2, CCDC70, DCDC2C, CYB5B, VTI1A, SGF29, F8A2,
PLXNA1, SMAP1, BCAS3, NCOA7, DCTN2, ATAD3A, CASP8, MET, BBOF1, CD276, TCIRG1, SLC38A12, CFAP144P1, IL25, MRPL48, CD59, FAAH, CCNH, OTOR, ATOH7, MYO6, TMEM141, GLT6D1, TMEM115, NAALAD2,
GPD1, STAT5A, TRMT61B, EIPR1, GCLM, LST1, FNIP2, SCGB2B2, DCLK1, MYMK, CTSV, TNFRSF17, SPHKAP, ORC4, NUDT2, MPHOSPH8, GRAMD2B, DLGAP2, SPATA9, CYP2W1, CHID1, ARSF, TUFM, WWOX, LDHAL6A,
BAAT, TECPR2, OCA2, TCP1, DRAM2, PFDN5, SDK1, IL9R, LIMCH1, SLITRK5, SLC7A5, GPRC5A, LMNB1, SELENOS, MEIOC, KRT80, PDK1, PCLO, UQCRC1, ITGAV, FMNL2, SYT5, TGFB1I1, RTKN, LRCH4,
CIPC, TBC1D3H, CCIN, ISCA2, RAB4A, CCDC8, NDUFV1, TRPA1, USP15, TEK, C1RL, NIF3L1, KBTBD13, ZIM3, RARRES1, TULP4, XBP1, OTUD1, HDHD2, CFAP144, ZMYM3, KRT8, CCDC174, HAND2, RBFA,
CEP97, EIF4E, ALDH9A1, MFNG, PPP2R1A, GTPBP6, MRPL27, OR51G1, PPID, WNT11, NELFB, CCT6B, SAT2, ARHGAP11A, PPIE, NIPSNAP1, PLCL1, PRSS57, ZNF513, DOCK6, MALSU1, AP1S2, CDC42BPG, MOSPD3, USP33,
FKBP14, ZNF75D, CDK5RAP3, RIN2, USP16, PDE3B, NDUFB8, RNF208, ARHGAP31, BEND4, KIAA1549L, PHAF1, ZDHHC2, LDB2, CDC42EP2, PCDHB1, EPDR1, PPP1R1A, PGGHG, ZFPM1, TRAF5, MMS19, KERA, INPPL1, CADM4,
RTP2, POLD3, SMC4, SDF4, CRISP3, GPX4, CASQ1, PODXL, TPP1, LINC01620, GFM2, CIMIP2A, FCF1, TTC24, XRCC1, PCDH8, MCUB, ITGA2, SPRY2, TEX44, CDCP1, PSMD14, ADNP, GPR149, RASAL1,
KCNJ15, EGFR, HIRIP3, STAG3, SH2D4A, BOC, EIF5, MAP3K4, SSTR2, NMT1, NMNAT1, PPP1R3F, ECSIT, PPP2CB, WDR45, ABCD3, CLEC2D, SERP1, CHRNA5, PLTP, FNIP1, BACE2, CPB2, BUD31, ASTL,
WWP1, NDUFA7, CCDC85A, IMMP1L, RHOBTB3, PLG, ADAMTS10, MARK1, TYW1, COX17, LDHD, KMT2D, WNT7B, SNRPA, SULT1A4, TTLL10, NEK3, PNMA6A, LRTM2, NDUFS4, C4BPB, RNF13, MAP10, LRIG2, SPCS2,
GRAMD4, RAB9B, BSPH1, NHSL2, PRRC2B, TMEM161A, TPPP2, MYCBP, SKAP1, C6orf118, SLC30A2, RHEX, SGSH, PLK1, KIF20B, MATN2, SLC9A2, RBM28, RPL37, GSPT2, TP53AIP1, GUCA1B, EIF3F, L3HYPDH, LRRC17,
OPCML, GLB1L3, ADGRG4, ZNF763, EPN1, NEK1, TMEM184B, DEPDC7, MFSD2B, PHEX, CHUK, SNX5, TDRD12, PRKCSH, HGF, BCL10, C6orf52, FXR1, COMMD3, H2AC6, APOOL, ARHGAP42, C1orf54, FAM53A, RBM6,
KDSR, IMMP2L, NCR3LG1, CEACAM4, WNT2, RAB13, CLINT1, DARS1, ULK4, PHF12, TXNDC8, KARS1, TMEM40, BCAM, BLVRB, SLC43A1, IPCEF1, CEP162, CEP295, HSD17B4, C1orf105, ATG101, EFCAB5, ATF5, DMRT2,
EIF4A3, RAB33B, NDUFC2, SERTAD4, GDI1, FASTK, SANBR, DDX17, SNRNP40, IFITM2, MEF2C, RRBP1, RSAD1, PSMD4, OR2AK2, GPR78, MRPL53, STN1, DDX1, PELI2, H2BC15, KCTD18, DPP8, B4GALT7, TCF4,
PTH, LRMDA, RSPH14, MORN5, RRN3, SPRED1, SLC52A1, LURAP1, NRSN2, CASP1, PXK, RIMBP2, SLU7, ARHGAP4, NBL1, NOTCH1, EIF5A, CISD3, HAP1, GLDC, TLR3, LNP1, COPS7B, TP53I3, KCNIP4,
KLRB1, CAPN9, MRPL22, GAB2, GUCY1B1, BSG, NOTCH3, CLUL1, FGD6, ZNF300, RPL23A, CRIPT, HAUS8, SLC24A3, BRPF3, PROX2, ANXA4, MATCAP2, IFT20, QTRT1, LAMTOR3, ZNF777, RTKN2, PHLDA1, C12orf43,
CCDC149, LAPTM5, IGF2BP1, PPP1R42, CMAS, NDUFS3, SFXN4, FUCA1, ANKZF1, LY6G5B, RPGRIP1, FIGN, WDR83, SH3BP5, KBTBD2, ASTN2, RNF170, C8orf44, SNX17, ZNF547, GSG1, CLPB, PP13004, OAZ2, HEXB,
ROPN1, ZBTB4, SLURP1, MRPL34, MICU3, ANAPC2, PLEKHA1, YOD1, SUPT7L, RPS19BP1, USP21, TEX22, IKBKE, TNPO3, PDIA6, HDC, KY, USP32, DUSP16, KHDRBS2, MANEA, MANF, BDH2, AIP, APRT,
STING1, HSD17B14, RPS6KA5, CAPNS1, LIPN, LAMB2, SRP19, GPX1, EMP2, ATP5F1B, TMEM214, NLRP14, PARK7, PSEN1, GIPR, SLCO2B1, PRAME, GABPA, ARFGEF2, LOXHD1, TERF2, APIP, SPOCD1, KIF20A, UFM1,
RANBP17, MS4A5, ZYX, APOBEC4, TLR9, IL4R, CCDC82, HRH4, SLF2, ABCA12, EID2, WNT8B, COQ4, ZNF90, ALKAL1, CCT8, STRIP2, AKT2, SEC31A, KIF2A, TOMM5, SUB1, PLEC, GOLGA7, MX1,
METTL24, CLCA4, APOO, NPS, ING4, NLRP10, DNAJA2, FAM153CP, B4GALNT4, ZDHHC1, PDZD2, GPRASP1, ADCY9, HECTD3, NKD1, CSMD2, TCL1B, TSNAXIP1, EFCAB10, ZNF583, TUB, ITIH1, GIMAP5, AFAP1L2, SEC24C,
MOB4, RGL3, YIPF3, GRIP1, RITA1, GRAP, STIM1, POTEB, PPM1N, DDX60, EMC7, PIK3CA, ZNF83, IFRD2, RABEP1, NF1, ELL2, CERS2, SUDS3, CSF3, MRPL37, TRIM33, ALOX15, KCNS2, MARS1,
AGA, ARSA, USP37, MPV17L, RTL10, MTM1, PPIH, DSCC1, CHRM3, PCOLCE2, TMEM63B, DYNC1LI1, UTP18, NFKB2, CCDC136, ZBTB37, DTX4, PRKCH, PSMD1, ERICH5, C1GALT1C1, SRMS, ARID5B, WASHC5, ANKRD13D,
TNFRSF10C, NPDC1, CDH18, RANBP6, PRPSAP2, CNOT10, UBE3A, PTPMT1, ABCB10, TNFSF15, NUP155, CPT2, ETNK1, APBA2, C20orf96, STX10, ADCY2, HES2, PAF1, NYNRIN, STAU2, H3-5, SPRY1, CANT1, TENM2,
DZIP1L, MPZL1, CEBPE, PCMTD2, MARCHF7, PRRC2C, BCLAF1, BTN2A1, HMOX2, OXER1, I3L0F6, MICOS13, SKA2, TMEM17, DENND1B, TMOD3, GNPTAB, ADPRS, PGBD2, RAB10, PSMD12, FBXO42, CPA5, TBKBP1, CEP72,
LSM11, VAMP1, FYCO1, HSPD1, RTN1, CXXC1, MDH1, DACH2, DTD2, NDRG3, ZNF587, VCP, TNK2, TMSB4X, OR51M1, SYCE3, DPH6, MOCS2, ZSCAN29, ILDR1, MRPL38, HMGA1, CCNY, DNAJB1, ZNF780B,
TIGD3, SWSAP1, IL2, ST8SIA6, LRRC14, COL23A1, SLC4A11, H2AZ1, AGBL2, ITGA7, PRKACB, INF2, DNAAF2, ZCCHC8, NDE1, GOLGA8N, SLC16A12, DNAH5, WDTC1, MTNAP1, WAC, ACAT1, EIF4B, STARD4, FUZ,
TNFSF14, ZBED8L, MARCHF8, DMD, PEPD, RIPK4, GINS4, NHS, PPIL2, MAGEH1, RFTN2, PHACTR3, HDGF, PLEKHM2, RMI2, SEC23IP, RTP5, PI16, MAVS, CLASRP, ZC3H13, DCHS1, CRYGN, JPH1, DGUOK,
ZNF318, KIF7, GATAD2B, CUL4B, NTN4, IGF1R, CDC42, SPEF1, ZC3HC1, DDX56, MAMDC2, MTRF1, GALNT13, KIAA1191, KRAS, MAX, CRHBP, ANAPC10, TTC12, ECHDC2, POLR3H, NCKIPSD, CCDC167, ATP1A1, KAT5,
HARS1, ZNF277, STK11, HNF4A, RHOBTB1, ZNF613, CYP2B6, SLC10A3, HROB, GPT2, TIMM44, NDUFA13, ZFP30, DCDC2, TMPRSS7, THOC1, FREM2, U2SURP, MAP3K7CL, ZFHX3, CNIH1, TUBA1C, CFAP418, CCDC172, YAP1,
ARHGAP6, ANKRD10, TRAF4, TNFRSF18, UROS, KIF13A, CRH, KANK1, UQCRQ, DUS3L, ADGRF3, KIAA0319L, KRTAP8-1, RWDD4, IL12A, KLHDC2, LHPP, TELO2, MYT1, CEACAM1, SYN3, NUDT22, COA6, TUT7, CYP1A1,
RSRC1, LDAH, NMRK1, ZKSCAN7, SDHAF2, NPRL2, RAF1, PRKG1, CRLF1, CFAP161, DCAF1, DYDC2, KATNIP, MAGIX, TARS2, TIMM17B, JPH3, SCARB1, HTR2C, UBA1, SS18L2, SORCS3, ANKK1, POTEI, SRSF2,
ABCA2, ARMCX3, ARMH3, TAFA5, DPAGT1, MEGF8, ST8SIA1, POGZ, TXNDC15, TLDC2, IL15RA, CREBBP, UQCC5, LRRC10, PAXBP1, PARP6, MTR, SLITRK4, GABRR2, PNCK, FAM151B, SNX11, TSLIG3C, TSNAX, DOLPP1,
CEP128, COMMD9, ACVR2A, TMEM176A, CDON, CHIA, DERL3, ARMCX2, MCMBP, MMP25, SEC63, IFT122, MYH15, NAA40, BCL11A, CTSW, KLK12, AOAH, PSMC1, DKC1, WDR25, CXCL13, FOXRED2, PTPN20, PHF14,
FUT6, IL20RB, HNRNPDL, PRSS53, EEF1E1, NPLOC4, IRAK4, NEIL1, CAPRIN1, DLD, PDS5B, FMC1, WASH4P, VPS26C, POLR3A, FOXQ1, LEMD3, NUDT8, ACBD6, FBXL4, SNX27, CD300LD-AS1, MOB1A, PTRHD1, HOOK2,
TGFB3, SMYD5, CES1, MAN2B2, ZNF799, KIAA0825, RPL18, ADGRF1, DESI1, GATAD2A, FHIT, MIPEP, TSLIG2, MAP3K1, LRRC4C, CHD9, DHRS1, MYLK4, ZNF366, ZNF287, SLC7A1, CALR, RNF6, ITGB5, LPGAT1,
LRRC43, KCNQ3, STX12, RAB3A, HSPA4, MORC3, TEDC1, SCD5, NBPF11, TTC19, TXNDC17, SLITRK3, B4GALT3, PRIMPOL, BEND3, OR51J1, RAI14, PGS1, C17orf75, TMEM87B, DDRGK1, RBCK1, AKT1S1, C18orf32, PRPF19,
TRAPPC1, PACS2, TSHZ1, NOL7, FER, RPUSD4, GAS2L2, ITSN2, ZNF160, KIAA0319, CD8B, CX3CL1, CYP27A1, PXDN, SPIC, PTEN, KIAA1958, RGS5, TM6SF1, ANKFY1, LYLDT1, CCNT2, PRSS50, CCT2, ADCY4,
LIMS1, CSN2, DLAT, BCL7A, DAZAP1, FAM50A, GMIP, TRIM50, ANP32E, ANAPC13, CHRM2, CNR1, PCARE, SEMA4C, RASSF9, WFDC3, WDR91, TRADD, OSGEP, SNRNP27, KDM6A, CLPSL2, ENTHD1, ANXA9, TRIR,
ALDH18A1, CUTC, MZF1, PZP, ANKRD37, IFT38, ZNF346, PALD1, TDRD9, ECH1, PDE1A, RNF213, CCDC141, TYMP, PLPPR3, GPC4, TFPT, MST1R, PPOX, FASLG, AMIGO1, LITAF, ERCC1, MRPL40, COL3A1,
MRI1, MTDH, TRIB3, OSGIN2, CHRDL2, H2AC25, TRPM8, DCTN1, MTMR1, CSNK1A1, PPP1R16A, ASB5, SPHK1, COIL, GPBP1, CUL2, SRRT, PPP2R5E, FKBP1A, MNAT1, CFDP1, SEMA4D, GDAP1, CHMP1A, FKBP1B,
IL17RC, LCN10, CSRP2, RIIAD1, FBH1, WIPF3, CAMLG, BBS5, KCTD6, ARPC3, SLC15A1, MC5R, MLLT3, KCNG1, FBXW8, LOC400891, NT5DC2, UQCRC2, ZSWIM1, GJD4, THNSL2, PRDM12, ZNF219, FAM107B, PPP1R15A,
SRPK1, FASN, GSKIP, IFNLR1, NFRKB, SRSF1, IQCK, DENND4B, ZRSR2P1, SFXN5, ARMC9, CAV3, PAFAH1B1, CPE, UBE2I, GORASP2, CFAP52, LARP6, RAP1GDS1, TRARG1, PRCC, DDX3X, ICAM5, CORO1C, RACK1,
KIAA0586, TMEM41B, DRC12, FBXO38, MOCOS, GNB2, NDUFAF8, PLEKHA7, ZNF217, LRRC66, BMP1, RTN4IP1, KIF15, RPL30, AKAP8, EMC3, LENG8, MMP3, XPO6, SLC37A1, RPL7A, AP2B1, EGF, HSP90B1, PKD2,
EI24, GSTZ1, JAK1, KCTD13, ANGPTL6, GAREM1, SNAPC5, ADH1A, WRAP73, TRAF1, ZNF44, MTRF1L, EPN3, SPATA31G1, AUH, ABTB2, TPRN, CDC50B, DVL2, PNISR, ACADS, NHLRC3, EIF4A2, WBP1L, HKDC1,
PPP1R13B, RPL8, DCPH1, RBM33, APOA4, DDHD2, ADGRE3, MARCO, AKAP11, DNAJC21, ELOA3BP, CBLB, OR6C6, EPAS1, SRP72, HTRA2, RRP1B, DKK4, CLDN1, C11ORF48, DUSP18, OR2D3, RGS18, C12orf57, POLR2B,
SWI5, ARID3B, CHKA, F2RL1, HPS1, EVA1B, TOM1L1, VPS4A, SAMD10, MYOM2, B4GALT2, CLIP4, SF3B6, MED12L, CAPZB, ADGRB3, GINM1, SLFN5, AJUBA, PVR, RAB11FIP5, SMG9, MSH2, UTP23, EXD1,
CYRIA, TRAK2, PPP1R3B, PLA2G2A, CDC25A, FAH, AGTPBP1, Q6ZP70, G3BP1, FAXC, TPRX1, SLC39A9, OBI1, ACD, CAVIN4, ANKIB1, HARBI1, SLC66A1LP, SMYD2, IL18, AMDHD2, CCDC102B, MC4R, RFX7, UBE3C,
SULT1A2, CHGB, NPTX2, LETM2, CHIT1, NDUFB11, MPC1, CDIP1, H4C13, PDCD2, NOAZFP, SLC20A2, PLET1, CPLANE2, SPART, ZSCAN23, HEXA, NMI, USP29, ENPP7, MRPL10, SSR1, ALDH3A2, ZNF454, ALG2,
MRPL51, ELOF1, RNF26, P2RX2, RBBP4, LZTS1, MGME1, WAS, MRNIP, RBMX2, CCL21, NPY2R, PTK6, ZFP36, CNBD1, CYP1B1, PRRG4, SLC26A3, ELOA, DDX60L, LUC7L2, TSLIG3A, OTOP3, GGCT, QSOX2,
ZFP69B, PDE12, TOR3A, RPS21, THOC7, PPP6R2, ACVR1C, HMGCS1, ARMC6, FCER2, USP13, SNX31, NKX2-8, GADD45B, AIF1L, MFSD12, CTAGE1, FLII, COQ7, LOC100288966, SULT2A1, TCEANC2, HSCB, ZNF816, RIT1,
BCKDHB, CACNB1, PCDH11X, THSD7B, FAM131B, LIN7C, USP22, EFHC1, CRACR2B, CACNG7, RPLP2, KIF3A, MGMT, H3-4, VIM, ZNF280C, DUSP6, ZRANB1, HCCS, C1orf216, PARP4, DTNB, IARS2, NDUFB7, DBI,
HAUS6, PDCD11, OAT, UPK1B, ANKRD18A, GSTCD, ACSF2, B3GNT9, BYSL, EXOSC8, RASGEF1C, MMAA, EDAR, RDH14, H1-3, TNFSF18, CAMSAP1, MAOA, CACNA1B, RAD21L1, KLC4, SLC9A8, MICALL1, HACD3, MAN2B1,
MAN1C1, CAMK2A, IFNA16, OGT, CWC25, DCUN1D4, AARS1, ULK2, KHDRBS3, RGS13, THOC3, ATRIP, PCTP, KCTD20, STIP1, MRPS23, SNRPD1, SLC7A4, C10orf95, MBD6, USP45, RSPH9, CSNK2A1, MIB2, LRRN3,
NFATC2, POC1A, TRIM7, SOCS4, UBE2N, RYR2, SORBS2, FKBP7, CRY1, TMPPE, SULF1, ALS2, NPVF, KDELR1, PMCH, IRAK3, SNX29, TMEM70, DKFZP779J2370, FADS3, MRPL11, SIGLEC8, C2CD4B, KRT74, VAMP8,
ZNF200, C1QB, ABRAXAS2, TRIP4, TECR, SRRD, NIFK, VAMP7, ZBTB43, ZNF2, AXIN1, DIPK2B, SLC22A17, MLYCD, EPC2, DEK, OCEL1, GATA2, CBARP, PGCKA1, ARHGEF17, PLA2G4C, XRCC6, Q5VXX5, SORCS1,
LUC7L3, VAPB, PADI3, BAZ1A, SLC35D3, KLHDC8A, HAUS2, ZFAND3, GRM7, KCNN3, SPRING1, ERMAP, ANK3, CLYBL, NHSL3, LSS, CIDEC, GPR61, TNFSF13B, EDRF1, ZNF280A, CTF1, KLHL20, PACC1, SMOC1,
UTP11, PTPN2, SNX33, TMPRSS12, MED15, RFX5, ACTA1, ZNF497, SEPHS2, FAM81A, KANK4, DMTF1, VPS53, FBXO44, AFAP1L1, PNPLA8, ZSCAN5A, KASH5, PSMB3, ATG14, Q6ZRL6, MAPK7, CIMAP1A, GDA, DNAJA3,
GTF2H1, CEP57, SLCO5A1, NEK7, ABCG4, RPS6KA1, CCNE2, DNMT3B, FAM229B, CGAS, SBF2, ZDHHC14, PON1, TM2D3, AVPR2, RIPK1, NT5C2, ALKBH5, THBS2, KRT86, ALDH7A1, AVEN, COG5, THEMIS, LRRC74A,
TPD52L1, C9JKK2, NDFIP1, PTPN13, SYN1, GALNT14, ZBTB48, GOLGA2, CHAF1B, ANKRD31, CDR2L, L3MBTL3, SERPINA7, PREP, SLC22A3, AOPEP, TUBB4B, ODC1, SMC6, SCFD2, SMARCD1, PCDHB16, TRAK1, CNOT8, QPCT,
FUS, PPP1R21, POU2AF1, GABRA3, DPPA2, DNAJC30, KIF18B, SASH1, MTF1, ZDHHC23, LOC81691, ITPR1, NIPAL1, CAMSAP2, EFCAB8, ANKRD55, SUSD2, DCP1B, SAT1, ARMCX6, GALNTL5, GRIA2, BORA, OTUD4, PPIG,
OR4X2, HMGB2, GRIA1, RPS27A, MAGEA8, CTU2, ZCWPW1, ZNF467, DNAJB4, PGLYRP4, PHF8, POMGNT1, NCSTN, DUSP13B, TCEAL8, USP53, ADGRB1, SH3GLB2, PRKCG, TBX3, SH3BP4, ANXA2R, BSDC1, IGLON5, MBD1,
KRT31, LRRC53, BRD8, CLDN6, IST1, PKN2, VENTX, PELI1, PSMD3, C11orf96, NPR3, SCAND3, PLIN2, RBM15, SERF2, PROS1, IPO4, CEP89, NHERF4, GCC2, ZBED2, ROCK2, REEP6, EXOSC2, SCYL2,
WWC1, GABRD, GPR3, MAP7, DENND2D, PSIP1, SND1, TCEAL9, OGDH, DDX6, UFC1, SLC1A3, PPARD, AGBL4, PLA2G4E, SYT16, SLC11A2, TOP1MT, NCKAP5L, SEPTIN11, ZSCAN22, PPP1R7, DHTKD1, TEC, RNF115,
PUF60, SOAT2, BTN3A2, RNF150, HTR1D, NSMAF, DUS1L, OAZ3, CCDC28B, LRIG3, BPIFC, GREM1, RAB30, BNIP3L, MSI1, TTC5, N4BP1, OR8K1, PDZD8, SCN4A, KTN1, MGA, CLTC, ROBO2, WTAP,
SLC25A23, TRMT10A, PIGR, CEACAM21, HJV, ABCB5, MS4A7, JDP2, METTL18, NECAP2, N4BP3, SLC51B, PNKP, BLTP3A, TRIM32, TGFBRAP1, HBP1, HNRNPM, PLD5, DNAJB2, ACSM4, ANKS6, ATPAF1, MYEF2, DKK2,
MAPK1IP1L, ANKRD20A4P, SPAG17, DRC7, NACC1, COL21A1, DCTN3, CIBAR1, DHX57, GUCY1A1, NEDD8, SGSM3, NEUROD4, PFN3, GOLGA6L2, DCXR, HES3, DPM3, GLG1, WRAP53, SAC3D1, C9orf152, LAMA1, PROKR2, LRRC75A,
PPP1R27, ATG3, ZDHHC11, B3GALNT2, ALKBH2, G6PD, JUP, TRIM25, PRMT3, RHOU, INPP5D, CMTM2, SMARCA4, SCRN1, ATG4C, ACAD8, NDUFS8, PODNL1, RIMS4, TAX1BP1, MRPL1, RAD51, NCKAP1, STK17A, RNF135,
PTPA, STK35, H2AP, TOB1, UNG, ZNF674, H2AC14, C1orf162, SNHG32, CLDN12, BCAR3, GPR176, NAPG, ZNG1E, DHX35, JCAD, FOXP1, EPHB4, GSDME, KPNA5, PEX11B, SQLE, ATP13A1, MEGF9, ZWILCH,
CHST2, COX14, SPP1, PTPN4, DEFB116, PCNX2, AVL9, CRYL1, RBM12, RAB34, RCOR1, TMEM229A, MRPS7, SEC14L1, TMEM114, ASPN, OAS1, PDE2A, RBM25, BAD, OR6M1, CCDC30, TBL1X, FAM27C, USF1,
SCARA3, OR5A2, ZNF607, LRRC37A3, CNOT3, PPA2, CHMP4B, INTS11, NDRG2, PLD6, SYVN1, FAT1, C14orf180, MRPS16, LINC01556, PTGR1, ZC3H3, USP12, TCIM, NBPF4, TAL2, TMEM139, SMN2, NCOA4, ACBD4,
ZNF268, C6orf62, MVD, CDK15, CBFA2T2, RYK, MKRN3, CGB7, OXCT1, CCT5, TRIM52, SV2B, DMAC2, COQ10B, PPP2CA, RBMXL1, ZNF577, NLRP1, PSMC2, ANXA10, NOMO1, PLEKHG1, AMZ2, RFNG, ASB12,
ZNF778, USP14, MAP1B, THAP11, CHMP2A, EFNA2, CERS3, DDX24, SYT4, TCHH, GCOM1, PIGX, ANAPC11, KCNH3, SAMTOR, BAG4, C3orf38, LRRC37B, GAS1, MATCAP1, GRB14, MT-CYB, STKLD1, WNT16, NSD3,
PRP4K, IFNAR1, PROZ, IFT74, FIG4, APRG1, PRDX3, KLB, FKBP8, GNB5, MAT2B, PLXNB2, EDIL3, UBFD1, ZNF195, CCP110, ENKD1, VPS33A, NPY1R, SLC6A3, TEKT1, EML2, MTX3, MTMR8, SCX,
S100A11, TSFM, TBC1D15, ATXN1, NUDT21, YAF2, SCYL3, AFDN, NPRL3, OR5V1, CDK18, UBA52, HAUS3, ADARB2, TFB2M, LGALS12, CCDC85C, SYTL3, PIM1, PECR, THYN1, TBC1D13, FAM110B, CD63, COX20,
APOL5, SLC4A10, C9orf40, MCF2L, CALML6, ATG7, CARNMT1, ZNF614, ARRB1, POLR2A, KCNF1, CDK7, EVX2, PPP3R2, ACACA, PLRG1, Q6ZUH9, CANX, UBE2D1, GRTP1, FKSG49, GGN, NKX2-2, MAGEB4, APBB1,
CTDNEP1, LYG2, SPARC, SPRYD7, MDM4, PICALM, LAMTOR5, AGTR2, DNTTIP1, BPNT2, RPS6KA2, MICAL1, ZNF511, NLRP7, NCOA3, MGAT1, RNASE11, SGSM2, TDO2, ENTPD6, SMO, INPP4A, DDX20, MAGED2, DNAJB5,
PIMREG, GLIPR1L2, PDCD4, MTFR2, SIRAL1, ZNF383, OS9, WASF3, MUC1, CRACD, EMSY, GAB3, ATF4, WDR5B, POLR1D, SERHL2, DNPEP, SLC43A3, KCNQ5, CLCF1, KRT71, NDUFB5, SF1, PAWR, PI4KB,
DEPP1, NCALD, BCR, ERLEC1, BTN3A3, TRIM60, DSC1, SH2D3A, SMARCA2, DAB1, OR5L1, SCARA5, JAG2, EPB41L2, GNB1, TSC22D2, C16orf46, TRPC4AP, ARG1, RER1, TIGAR, ZBTB44, GCDH, MCAM, ZNF232,
SEZ6L2, GBP4, ACOX1, POLR2H, ARHGEF4, LPCAT2, TSC22D1, RPL26L1, CACFD1, AKT1, SELENOH, DRAM1, MAGEB17, F11R, ENPP4, CEBPG, BCAT2, FRZB, GLYR1, PHYHIP, TXNDC11, TTLL2, LINC01555, C10orf90, LIF,
KIF12, SLC25A38, APH1A, INO80E, INA, C1orf141, PACS1, MCIDAS, SERAC1, ZFC3H1, ERG28, USP1, STXBP4, SIN3A, SYNCRIP, UNC5C, INPP1, NPEPPS, TGIF2LY, CIMAP2, PPCS, EXOSC7, SEPHS1, CGN, PDE9A,
IL7, MESD, UQCC6, NFE2, ACSL6, TMEM121, HIC1, PLEKHJ1, CAMK4, NME3, ODR4, RPAIN, ARHGAP22, LRRC57, SYT14, CTNNA3, GOLGA4, CDC50A, UNC50, CEP85, ATAD1, PSMD5, PTF1A, PRKG2, ISCU,
ARMC1, ATL1, BTBD16, SDR16C5, PLAGL2, SLC6A20, CASK, WASHC3, RPS2, IQCH, PPEF1, KLHL21, RAP1A, FABP12, CIMAP1D, LAS1L, DMP1, BNIP3, MRPL49, B4GALT1, ZFX, APMAP, BACH2, GLUD1, ATAD2B,
GLMN, HDAC2, ZDHHC9, BAZ2B, C1orf226, SNUPN, SRCIN1, CCDC102A, CD101, VAT1, FAM53C, FABP5, NID2, SIRT7, RPA1, HNRNPA3, FSAF1, PEBP4, DNAJA1, PDP1, SYT1, DYNC1H1, CDK20, DDI2, TMEM165,
CDK19, SAR1A, SEMG2, GPER1, RABL6, PAK2, NKX3-2, NFKBIB, MYBBP1A, CMKLR2, KBTBD6, CDCA7L, AP5S1, LSM4, PCDHB11, GSPT1, ESRP2, RPL11, UTS2B, SAMD9L, ZFP14, MPRIP, CCDC125, FRRS1, ZNF688,
ARPIN, TRAM1, LGR6, CDC7, PTMA, CEP68, PALS2, PROM2, TNFRSF1B, UBE2Z, PRLH, OAZ1, OSBPL5, SCP2, CLDN11, ZSCAN5C, FGL1, S100Z, ANXA3, ARID1A, NUP153, PQBP1, PLCB2, DMPK, RTP4,
KRT23, GNB3, UBXN4, PKN3, RUSC1, IFNA14, HEXIM1, P2RY4, ACADVL, C8orf48, CFAP263, SFMBT2, RPL29, EXOC3L2, COX11, CREB3L1, OGFRL1, IFIT3, MRPL28, ANKRD11, RBBP7, LAMTOR1, UBALD2, XK, CDC20,
ZC2HC1B, DEPTOR, TRMT112, GALC, BBS4, RB1CC1, CDK6, RFPL3S, MTRR, GON4L, SRSF11, TMEM86B, SLC39A6, WDR31, ZNF181, ELMOD2, FLT3, FBXO33, TBC1D12, RDX, SF3B1, ARSD, SCN9A, APOBEC3G, PRPF40A,
COX5B, ACAT2, RAB11FIP3, RABGGTB, GATA3, DEGS1, TMPRSS11F, YWHAQ, TP53RK, CDHR4, RXFP3, FIBP, GPATCH1, PTS, ACAP3, LCN12, GCM2, MNMIP1, VASP, CHMP4C, HMGCS2, CTAGE4, CARD10, GLO1, TWSG1,
LRRC59, DHRS7B, KRT76, TEAD3, SH3RF2, KRT40, ATF6, METTL21C, ZYG11A, GART, FRMD7, TMEM50B, JKAMP, PRKACG, CPA3, DKFZP666M039, LUZP1, SRBD1, TPI1, RAD54B, PPP1R3E, RAB27B, DOCK7, ATF2, PKD1,
AACS, GABRB1, ZNF81, TMEM184C, JPT2, HYAL2, IFNA21, KLK13, NSUN5, MTMR4, TFE3, P4HB, CCDC63, SHC1, CRYM, ARL13B, RPS4X, EDA, ADGRF2P, UBE2E2, SECISBP2L, ADAMTS5, SHC2, ZNF133, DYNC1I2,
ZNF229, GSDMD, VASH2, FFAR4, VLDLR, FAM180B, PTGS2, CATSPERG, BPIFB3, IL21R, WHRN, ID1, GFOD1, PRAF2, USP10, LRRC19, STAB2, AURKB, PDCL, UTP14C, HDHD5, ATG12, TGFA, GPC2, MOB1B,
DPYSL4, CTC1, FXYD7, RNF149, ANGPTL5, CLK3, ASPA, CXCL12, NAT16, FFAR3, BICRAL, TBC1D8, WDR24, DRAP1, OXR1, CCDC59, SFXN2, HSF5, OCIAD1, LRP5, SLC25A1, HACL1, RELL1, CALU, PRDM4,
NCOA6, AASDHPPT, ZSWIM8, EXTL3, ZNF66, REPS1, NDUFA2, GSTM5, TDRP, MALRD1, HMGN5, GMPR2, TRIAP1, MCTP2, WDSUB1, PLEKHF2, YPEL3, SAPCD2, MSH6, SMPDL3A, LOC729974, GAD2, BCL2L11, CITED2, KRT19

Gene list: Parathyroid_gland
